WP404 Nucleotide Metabolism
Homo sapiens, miEAA, miRWalk Pathways mature

microRNAs (64):
hsa-miR-320a-3p, hsa-miR-100-5p, hsa-miR-1301-3p, hsa-miR-30a-5p, hsa-miR-27a-3p, hsa-miR-93-3p, hsa-miR-30d-5p, hsa-let-7i-5p, hsa-miR-484, hsa-miR-155-5p, hsa-miR-324-5p, hsa-miR-197-3p, hsa-miR-186-5p, hsa-miR-34a-5p, hsa-miR-29c-3p, hsa-miR-16-5p, hsa-miR-30e-5p, hsa-let-7b-5p, hsa-miR-935, hsa-miR-1-3p, hsa-miR-26b-5p, hsa-miR-15b-5p, hsa-miR-877-3p, hsa-miR-142-3p, hsa-miR-425-5p,
hsa-miR-125a-5p, hsa-miR-455-3p, hsa-miR-215-5p, hsa-miR-421, hsa-miR-107, hsa-miR-652-3p, hsa-miR-296-3p, hsa-miR-193b-3p, hsa-miR-3176, hsa-miR-24-3p, hsa-miR-7-5p, hsa-miR-92a-3p, hsa-miR-376a-5p, hsa-let-7a-5p, hsa-miR-1229-3p, hsa-miR-744-5p, hsa-miR-29b-3p, hsa-miR-28-5p, hsa-miR-125b-5p, hsa-miR-10a-5p, hsa-miR-450b-5p, hsa-miR-503-5p, hsa-miR-192-5p, hsa-miR-30c-5p, hsa-miR-98-5p,
hsa-miR-19b-3p, hsa-miR-342-3p, hsa-miR-423-5p, hsa-miR-99b-5p, hsa-miR-335-5p, hsa-miR-29a-3p, hsa-miR-615-3p, hsa-miR-26a-5p, hsa-miR-20a-5p, hsa-miR-124-3p, hsa-miR-96-5p, hsa-miR-221-3p, hsa-let-7g-5p, hsa-let-7e-5p
